# GOCC_ACETYLTRANSFERASE_COMPLEX

Organism: Homo sapiens
Source: MSigDB 2026.2.Hs, GO cellular component

acetyltransferase complex

Members (118):
- EP400P1 (EP400 pseudogene 1)
- MSL2 (MSL complex subunit 2)
- MRGBP (MRG domain binding protein)
- BRD1 (bromodomain containing 1)
- PHF20L1 (PHD finger protein 20 like 1)
- EP300 (EP300 lysine acetyltransferase)
- KANSL1L (KAT8 regulatory NSL complex subunit 1 like)
- MBIP (MAP3K12 binding inhibitory protein 1)
- YEATS2 (YEATS domain containing 2)
- MORF4L2 (mortality factor 4 like 2)
- TAF9B (TATA-box binding protein associated factor 9b)
- JADE3 (jade family PHD finger 3)
- TADA2B (transcriptional adaptor 2B)
- SUPT20HL2 (SUPT20H like 2)
- ACTL8 (actin like 8)
- PDK1 (pyruvate dehydrogenase kinase 1)
- TAF6 (TATA-box binding protein associated factor 6)
- ING4 (inhibitor of growth family member 4)
- ASF1A (anti-silencing function 1A histone chaperone)
- RBBP7 (RB binding protein 7, chromatin remodeling factor)
- KAT2B (lysine acetyltransferase 2B)
- ACTL6B (actin like 6B)
- MCRS1 (microspherule protein 1)
- KANSL3 (KAT8 regulatory NSL complex subunit 3)
- NAA10 (N-alpha-acetyltransferase 10, NatA catalytic subunit)
- RUVBL2 (RuvB like AAA ATPase 2)
- PDHA1 (pyruvate dehydrogenase E1 subunit alpha 1)
- ATXN7L3 (ataxin 7 like 3)
- KAT14 (lysine acetyltransferase 14)
- NAA25 (N-alpha-acetyltransferase 25, NatB auxiliary subunit)
- VPS72 (vacuolar protein sorting 72 homolog)
- JADE1 (jade family PHD finger 1)
- SUPT20HL1 (SUPT20H like 1)
- TADA1 (transcriptional adaptor 1)
- POLE3 (DNA polymerase epsilon 3, accessory subunit)
- PDHB (pyruvate dehydrogenase E1 subunit beta)
- TAF12 (TATA-box binding protein associated factor 12)
- JADE2 (jade family PHD finger 2)
- USP22 (ubiquitin specific peptidase 22)
- TRRAP (transformation/transcription domain associated protein)
- KAT5 (lysine acetyltransferase 5)
- NAA35 (N-alpha-acetyltransferase 35, NatC auxiliary subunit)
- MSL3B (MSL complex subunit 3B)
- PDK2 (pyruvate dehydrogenase kinase 2)
- ATXN7 (ataxin 7)
- NAA20 (N-alpha-acetyltransferase 20, NatB catalytic subunit)
- MBTD1 (mbt domain containing 1)
- ACTB (actin beta)
- KAT6A (lysine acetyltransferase 6A)
- RUVBL1 (RuvB like AAA ATPase 1)
- EP400 (E1A binding protein p400)
- MORF4L1 (mortality factor 4 like 1)
- ACTL6A (actin like 6A)
- POTEI (POTE ankyrin domain family member I)
- TADA2A (transcriptional adaptor 2A)
- TAF2 (TATA-box binding protein associated factor 2)
- KANSL1 (KAT8 regulatory NSL complex subunit 1)
- KANSL2 (KAT8 regulatory NSL complex subunit 2)
- TAF5 (TATA-box binding protein associated factor 5)
- PDHX (pyruvate dehydrogenase complex component X)
- PDHA2 (pyruvate dehydrogenase E1 subunit alpha 2)
- TAF5L (TATA-box binding protein associated factor 5 like)
- MSL1 (MSL complex subunit 1)
- BRPF3 (bromodomain and PHD finger containing 3)
- BRD8 (bromodomain containing 8)
- ZZZ3 (zinc finger ZZ-type containing 3)
- NAA30 (N-alpha-acetyltransferase 30, NatC catalytic subunit)
- EPC2 (enhancer of polycomb 2)
- TADA3 (transcriptional adaptor 3)
- PHF20 (PHD finger protein 20)
- SF3B3 (splicing factor 3b subunit 3)
- TAF7 (TATA-box binding protein associated factor 7)
- NASP (nuclear autoantigenic sperm protein)
- DMAP1 (DNA methyltransferase 1 associated protein 1)
- HCFC1 (host cell factor C1)
- MAP3K7 (mitogen-activated protein kinase kinase kinase 7)
- POTEKP (POTE ankyrin domain family member K, pseudogene)
- POTEE (POTE ankyrin domain family member E)
- NAA16 (N-alpha-acetyltransferase 16, NatA auxiliary subunit)
- POTEJ (POTE ankyrin domain family member J)
- BRPF1 (bromodomain and PHD finger containing 1)
- MSL3 (MSL complex subunit 3)
- DR1 (down-regulator of transcription 1)
- POLE4 (DNA polymerase epsilon 4, accessory subunit)
- NAA15 (N-alpha-acetyltransferase 15, NatA auxiliary subunit)
- NAA38 (N-alpha-acetyltransferase 38, NatC auxiliary subunit)
- TAF4 (TATA-box binding protein associated factor 4)
- ENY2 (ENY2 transcription and export complex 2 subunit)
- ACTG1 (actin gamma 1)
- CREBBP (CREB binding lysine acetyltransferase)
- SGF29 (SAGA complex associated factor 29)
- EPC1 (enhancer of polycomb 1)
- ACTBL2 (actin beta like 2)
- KAT7 (lysine acetyltransferase 7)
- MEAF6 (MYST/Esa1 associated factor 6)
- ING5 (inhibitor of growth family member 5)
- TAF6L (TATA-box binding protein associated factor 6 like)
- ASF1B (anti-silencing function 1B histone chaperone)
- WDR5 (WD repeat domain 5)
- SUPT3H (SPT3 homolog, SAGA and STAGA complex component)
- KAT2A (lysine acetyltransferase 2A)
- NAA50 (N-alpha-acetyltransferase 50, NatE catalytic subunit)
- NAA11 (N-alpha-acetyltransferase 11, NatA catalytic subunit)
- DLAT (dihydrolipoamide S-acetyltransferase)
- KAT8 (lysine acetyltransferase 8)
- SUPT7L (SPT7 like, STAGA complex subunit gamma)
- ATF2 (activating transcription factor 2)
- TAF9 (TATA-box binding protein associated factor 9)
- DLD (dihydrolipoamide dehydrogenase)
- OGT (O-linked N-acetylglucosamine (GlcNAc) transferase)
- SF3B5 (splicing factor 3b subunit 5)
- YEATS4 (YEATS domain containing 4)
- SUPT20H (SPT20 homolog, SAGA complex component)
- ING3 (inhibitor of growth family member 3)
- KAT6B (lysine acetyltransferase 6B)
- TAF10 (TATA-box binding protein associated factor 10)
- HAT1 (histone acetyltransferase 1)
- POTEF (POTE ankyrin domain family member F)

Exact source: GO:1902493
